Organism: Mus musculus
Source: MSigDB 2026.2.Mm, Mammalian Phenotype Ontology

Members (81):
Aipl1 Arl2bp Asrgl1 Atoh7 Atp8a2 Bbs2 Bsg C1qtnf5 Cabp4 Cacna1f Ccdc66 Cct2 Cep290 Cep78 Cerkl Chd7 Clcc1 Cnga1 Cnga3 Cngb3 Crx Ctnna1 Cx3cr1 Cyp4v3 Dram2
Egflam Elovl4 Epg5 Fam151b Gja10 Gnat2 Gpr75 Guca1a Gucy2e Impg2 Iqcb1 Lpcat1 Lrat Lztfl1 Mapk8 Mef2d Mir124a-1 Mir124a-1hg Mirc35hg Mitf Neurod1 Nr2e3 Nrl Nxnl1 Nxnl2
Otx2 Pcare Pde6c Pde6d Pex1 Ppt1 Prkcq Prom1 Prph2 Rab28 Rho Rorb Rp1 Rp2 Rpe65 Rpgr Rs1 Rtbdn Sdccag8 Sema4a Slc24a1 Spata7 Stra6 Syne2 Thrb
Tlcd3b Tmem138 Ttll5 Ush2a Usp45 Yap1

Set: MP_ABNORMAL_RETINA_CONE_CELL_MORPHOLOGY
any structural anomaly of one of the photoreceptor cell types in the retina, in which the photopigment is in invaginations of the cell membrane of the outer segment; cones are less sensitive to light than rods, but they provide vision with higher spatial and temporal acuity, and the combination of signals from cones with different pigments allows color vision
Exact source: MP:0001006
